# myeloproliferative neoplasm

Organism: Homo sapiens
Source: Alliance of Genome Resources disease annotations
Evidence codes: IAGP association of genotype and phenotype; IEA electronic annotation; IEP expression pattern

A myeloid neoplasm that is characterized by a group of slow growing blood cancers in which large numbers of abnormal red blood cells, white blood cells, or platelets grow and spread in the bone marrow and the peripheral blood.

Associated genes (8):
- DDX41 (DEAD-box helicase 41): implicated, IAGP
- CBL (Cbl proto-oncogene): implicated via orthology, IEA based on cbl (Dre)
- ETV6 (ETS variant transcription factor 6): implicated, IAGP PMID:12181402
- ASXL1 (ASXL transcriptional regulator 1): implicated via orthology, IEA based on Asxl1 (Mmu), asxl1 (Dre)
- JAK2 (Janus kinase 2): implicated via orthology, IEA based on Jak2 (Mmu)
- CSF3R (colony stimulating factor 3 receptor): marker, IEP PMID:23897249
- TET2 (tet methylcytosine dioxygenase 2): implicated, IAGP PMID:19564637
- PDGFRB (platelet derived growth factor receptor beta): implicated, IAGP PMID:12181402 | implicated via orthology, IEA based on Pdgfrb (Mmu)

Further genes annotated to more specific terms (16):
ELANE, MYB, BCL2L1, CALR, SH2B3, GSR, THPO, HFE, VCAM1, MPL, CD36, EPOR, GATA1, VWF, GSTM1, CD40LG

Identifier: DOID:2226
Synonyms: chronic myeloproliferative disease; chronic myeloproliferative disorder; CMPD; CMPD, U; Myeloproliferative Neoplasms
Parent terms: is a myeloid neoplasm
Child terms with annotated genes: transient myeloproliferative syndrome (1); essential thrombocythemia (11); polycythemia vera (8)
